mmu-miR-181c-5p
Mus musculus, DIANA-TarBase v9

Targets supported by HITS-CLIP (1291):
Slc2a3, Eif3b, Plpp3, Smc3, Mbnl2, Grin2b, B4galt5, Irak3, Mecp2, Grk2, Zfp148, Hnrnph1, Tns3, Zfp772, 4833439L19Rik, Ralgapa1, Rp2, Arfgef3, Desi2, C1galt1c1, Elp2, Copb2, Rps6ka3, Maf1, Ankrd44,
Mapre1, Foxp1, Baz1a, Zfp941, Nusap1, Col4a1, Trp53inp1, Picalm, Gpbp1, Cpd, Pole, Brms1, Stk4, Chac1, Aak1, Hivep3, Wasl, Csnk1g3, Huwe1, Entpd7, Msi2, Hnrnph3, Crebzf, Ggnbp2, Zbtb10,
Phkb, Gm7072, Rps5, Dnmt3a, Cog4, Zfp180, Bcl9l, Mon2, Btbd8, Bbip1, Ehmt1, Hnrnpm, Ank2, Cenpt, Tpp1, Bcap29, Sh3glb1, Lrrc58, Abcd3, Bmpr2, Mob1b, Lats1, Dhx38, Nr3c1, Polr3c,
Atad1, Znfx1, Calm1, Acp2, S100a4, Eea1, Tor1aip2, Cpsf6, Efemp2, Sik3, Setx, Api5, Asf1b, N4bp1, Tardbp, Tmem170b, Incenp, Dclre1c, Ywhae, Tram1, Cept1, Msl2, Cul3, Eif2s1, Mier3,
Micu3, Slc5a3, Acvr2a, 2410004B18Rik, Cap1, Ppp1r11, Frmd8, Tmem154, Foxo3, Tfip11, Cdon, Tbc1d10b, Phc3, Med23, Camk2d, Zfp607a, Hnrnpul2, Lrp1, Larp4, Brpf1, Eif4a2, Dagla, Dicer1, Ctdspl2, Rlim,
Aftph, Ets1, Brwd1, Ssr3, Slc25a1, Foxj3, Tnfaip8, Knl1, Zfp949, Btbd7, Paxbp1, Actn4, Ascc3, Sema3a, Dnmt1, Csnk1d, Pi4k2a, Arrb2, Plau, Cttnbp2nl, Git1, Akirin2, Gmcl1, Lpin2, Tap1,
Pnpla8, Spcs3, Fam8a1, Mideas, Nfatc1, St3gal5, Ifnar1, Snx17, Rrbp1, Zfp825, Insr, Ric8a, Ntn1, Drp2, Zdhhc7, Acly, Map2, Serbp1, Thoc1, Map2k4, Zfp946, G3bp2, Slc37a2, Rassf1, Dnajc13,
Tbc1d24, Fam234b, Nav3, Marchf5, Cerk, Il10rb, Tnf, Ubr3, Eps15, Slc9d1, Uvrag, Usp33, Ppp2ca, Itga4, Epha7, Cpeb4, H4c14, Actr3, Pcmt1, Armc8, Kif21b, Sema4f, Ddit4, Tnik, Cggbp1,
Macir, Malt1, Med12l, Septin11, Blcap, Atp2a2, Acap2, Dcaf7, Ngly1, Phlpp2, Sash3, Lrrc32, D16Ertd472e, Klhl5, Mcm3, Lrp12, Sp1, Pip4p2, Itm2a, Srd5a3, Fbxl3, Celf1, Wbp2, Apip, Bcl2l11,
Zfp629, Gramd1c, Eno3, Pspc1, Cdr2, Igf2r, Utrn, Wnk1, Ptpn4, Ehmt2, Sun1, Mcc, Btaf1, Zfp87, Gm35315, Ckap5, Rad21, Nr4a1, Nfat5, Nsd1, Smarcad1, Cnn3, Peak1, Rbm22, Chuk,
Prdm2, Nr6a1, Xylt2, Hells, Map1b, Zfp263, Mtmr12, Cul2, Ddx47, Tmcc1, Rmp24, Cd44, Ccdc25, Lrrc41, Foxk1, Scaf4, Dip2b, Cand1, Phf10, Lrrc8d, Nlgn1, Bltp1, Apeh, Map3k5, Rbm25,
Actr2, Dmxl2, Tusc3, Hgs, Triobp, Rnf139, Snrnp200, Ddx5, Eed, Bcl11b, Vcpip1, Zfp655, Selenof, Ash1l, Ncor1, Spock2, Zfp652, Cad, Akirin1, Tgfbr1, Bsg, Samd9l, Raph1, Septin6, Slc37a3,
Glud1, Psmb4, Slc38a2, Arhgap19, Plk2, Arl3, Parg, Erg28, Samsn1, Rel, Usp9x, Daam1, Cdc123, Tubb5, Ms4a4b, Zfp512, Atxn7l3, Kcnk10, Bclaf1, Ctdspl, Plxna3, Klhl28, Srbd1, Pdxdc1, Itgb1,
Actr1a, Ilf3, C1galt1, Ntrk2, Srpk1, Cdk8, Dennd1a, Ddx3x, Grik1, Trappc8, Irf9, Gnai2, Pi4k2b, Rapgef6, Rfx5, 1700123O20Rik, Brd1, Zfp97, Lmtk2, 2610008E11Rik, Immt, Tlr4, Abraxas2, Chd2, Zscan2,
Gys1, Ufd1, Zbtb4, Mboat2, Kif1b, Zfp770, Inpp4a, Txndc11, Prkch, Parp2, Eef1b2, Mknk2, Ranbp6, Zbtb7b, Fryl, Ado, Usp14, Zfp207, Nckap1, Mogs, Kpnb1, Chd7, Zmym6, Nup153, Slc30a7,
Zfp62, Ankrd17, Asnsd1, Kat6a, Dennd4a, Ikzf1, Xiap, Phactr2, Qtgal, Magi1, Sppl2a, Sdha, Sec23b, Ticrr, Rtn4, Dst, Dgkd, Ptprc, Enah, Ankrd28, Atp1b2, Ube3c, Tet1, Slc4a10, Socs6,
Anapc1, Prr14l, Zfp715, Gpr146, Metap1, Ugt1a7c, Ipp, Stc1, Supt20, Acvr2b, Map3k2, Stk39, Limd1, Dck, Dnajb2, Ss18l1, Thoc7, Tle1, Fut9, Slc72a1, Zfp638, Hdac4, Rev3l, Zfand3, Arl5a,
Zfp119a, Dnajc3, Morc3, Ptbp3, Dvl3, Azin1, Klf6, Tsr1, Prpf40a, Zmynd11, Ccng2, Flna, Kpna1, Lemd3, Hnrnpu, Lrba, Ero1a, Cbx8, Kdm5c, Ago2, Senp2, Pptc7, Ap1g1, Appbp2, Zkscan3,
Satb1, Homer1, Dipk1a, Rock1, Lif, Ap1s3, Impa2, Sh3gl1, Zfp1008, Mindy2, Scn1a, Xdh, Syncrip, Csnk1a1, Gfpt1, Zfp710, Prmt3, Suz12, Taf2, Ddx6, Cryl1, Agfg1, Tent4a, Lpp, Ssx2ip,
Ppp3ca, Zfp992, Psmc2, Atxn7l3b, Kcnk5, Stc2, Dmxl1, Phf6, Cc2d1b, Cst3, Rap1b, Mfap3, Mapt, Prps1l3, Fkbp1a, Plk4, Faf2, Usp31, Slc25a12, Abl2, Eif5, Nup188, Sec24c, Tasor, Sae1,
Btla, Lztr1, Eno1, Msl3, Plppr4, Dock8, Golga1, Pcgf5, Fastkd5, Itga3, Slc9b2, Dync1h1, AW146154, Mosmo, Pak2, S100a13, Fam185a, Fbxo42, Arpc3, Dcaf6, Sh3bp2, Cenpk, Anapc2, Ehd4, Ncoa1,
Arfgef1, Nek1, Rnf19b, Tln1, Nfx1, Ankib1, Sms, Snx27, Aff4, Lcmt1, AU041133, Patl1, Rsf1, Itpk1, Hic2, Tmed8, Ippk, Pdp2, Actl6a, Taok1, Arid1a, Fndc3a, Ubl3, Tmem127, Siah1a,
Kmt2a, Plekhj1, Ube3a, Rlf, Apc, Pfkm, Pdcd11, Rab5a, Usp42, Dennd5a, Tet2, Pnisr, Stk10, Jarid2, Rnf20, St6galnac5, Psd4, Dok1, Rest, Mtbp, Peli1, Cdc50a, Rabgap1l, Bptf, Gigyf2,
Trio, Plrg1, Srsf7, Tomm70a, Nr4a3, Arpc5, Eif3e, Sf3a3, Nsmaf, Nr1d2, Macf1, Zfp292, Clec4d, Pfkp, Hectd1, Tnpo1, Zfp442, Fbxo11, Slc25a3, B4galt1, Usp2, Slc61a1, Ggta1, Gas7, Gdi1,
Zfp143, Smim7, Rabl6, Lipg, Crtc3, Gatd1, Prrc2c, Klhl15, Arap1, Rubcn, Isca2, Lpcat1, Cltc, Erlin1, Zfp382, Camk2b, Rasa1, Rab6b, Slc9a6, Nfxl1, Rad23b, Mfsd6, Otud4, Lipa, Zmiz2,
Parp16, Pggt1b, Klhl6, Mblac2, Ube4b, Dcp1a, Plpbp, Wrn, Clp1, Zfp930, Emb, E2f5, Xpo7, Dhx15, Tubgcp6, Stip1, Cds2, Zfand6, Shoc2, Lclat1, Ell2, Ubn2, Specc1l, Rb1cc1, Sec24a,
Itgal, Wdr62, Slc25a36, Ccnt1, Mark2, Wdr4, Kdm2a, Map7d1, Capn7, Atp7a, Paip2, Polr2b, Ezh2, Ttc39b, Zfp850, Atosa, Ar, Cdkn1b, Arih1, Gskip, Polr2a, Nfasc, Sfpq, Phip, Cyrib,
Ahr, Vps50, Pex7, Ppp1r12a, Zfp157, Dync1li2, Dstyk, Dr1, Stag2, Ankrd50, Myh10, Jpt1, Etf1, Nab1, Rnf6, Ube2r2, Tcf20, 5730409E04Rik, Ncor2, Klf10, Esyt1, Fosl2, Klhl18, Cbx7, Ubr5,
Dyrk2, Tgfbr3, Adamts6, Zbtb9, Slc4a7, Usp47, Eif4g2, G2e3, Rab12, Ptbp2, Irf2bpl, Camta2, Prkag2, Heatr5b, Zfp871, Calcrl, Stx12, Ppil2, Vapb, Ireb2, Amot, Ube2b, Nmd3, Cacna1d, Ccar1,
Mboat1, Usp7, Retreg2, Pnrc2, Plp1, Cul5, Agrn, Zfp445, Kat7, Zkscan1, Srpra, Zfp955b, Phf12, Ccser2, Senp5, Eif4b, Zfp273, Tbc1d4, Zfp281, Kdm5a, Srcap, Cnep1r1, Hspa5, Gm14412, App,
Ppp3cb, Crebl2, Itgb7, Gfer, Rnf145, Sipa1l1, Zfp951, Gars1, Ythdc1, Zbtb11, Psen1, Zfp120, Rnf138, Rassf2, Ralgapb, Kif3b, Ubr7, Ccnd2, Swt1, Slc7a2, Spag9, Prkcd, Sh2b3, Eif4g1, Eif4e2,
Slc20a1, Arap2, Mylip, Akt3, Pdcd4, Elovl1, Otud1, Slitrk1, Zfp933, Lrp8, Qki, Kdm5b, Zfp800, Git2, Cdkn2aip, Wdr82, Ubb, Palb2, Tnip3, Shc1, Tmem94, Dusp5, Cep43, Rora, Zfp36l1,
Phf5a, Chsy1, Ncan, Maged1, Slk, Grk6, Pabir2, Utp15, Bbs10, Rsbn1, Galnt1, Gnaq, Etv6, Fyb1, Zfp597, Chst1, Mtmr3, Zbtb34, Rfx7, Aopep, Hipk3, Tprg1l, Sdcbp, Med26, Zbtb7a,
Ccnt2, Btbd3, Hook3, Lonrf1, Adam11, Uap1, Spry4, Lrrc8a, Nr2c1, Wdr37, Smg1, Ino80d, Prex1, Gpd1l, Pex13, Map3k1, Smad7, Tbc1d17, Rnf4, Lyst, Nacc2, Usp46, Tsn, Kpna4, Sec23ip,
Adcy7, Tmem168, Lasp1, Rnmt, Tbpl1, Rcor1, Mink1, Adprs, Ccnc, Wls, Ppt1, Jak1, Pgrmc2, Zfp260, Adprm, Dcaf1, Erbin, Ywhag, Egr3, Ctla4, Acsl1, Fat3, Derl1, Fasn, St8sia4,
Kifap3, Ube2q1, Abca1, Sesn3, Syt11, Tsc22d2, Gfod1, Ubash3b, Lin7c, Trim56, Itsn2, Elf1, Ghitm, Bod1l, Kras, Rbbp7, Bpnt2, Jade2, Ttyh1, Tcerg1, Crebrf, Pex11b, Robo2, Klhl26, Ccnk,
B4galt4, Srp9, Nbr1, Znrf1, Psmd3, Zeb1, Pde7a, Gm8369, Ivns1abp, Ran, Armc10, Tmem106a, Naa50, Dgkq, Tanc2, Rbm33, Scoc, Ptger4, Pdcd6, Osbpl8, Plekha3, Atf4, E2f3, Elovl5, Rad50,
Lrpprc, Piezo1, Ppp2r1b, Tep1, 5730455P16Rik, Orc3, Wtap, Sec24b, Atp5po, Smco4, Mxd4, Gabpa, Slc38a1, Cct5, Tnfaip1, Nipbl, Ugcg, Rbms2, Rptor, Cnot1, Atp2b1, Pou2f1, Hdlbp, Hk1, Zfp40,
Llgl1, Klhl2, Gigyf1, Rgs10, Pias1, Kmt2c, Tbk1, Tent4b, Mettl5, Wwp1, Tmpo, Csnk1g1, Ptprs, Arhgef3, Kremen1, Tnfsf11, Zfp809, Gls, Inpp5b, Pom121, Arhgap45, Smim14, Rnf146, Med13l, Setd2,
Trappc10, Ndufv2, Srrm2, Atxn3, Ogt, Zfp12, Eef1d, Zfp54, Mbnl1, Hsd17b7, Hspa9, Pura, Zfp995, Grn, Supt16, Gpm6b, Syngr1, Nrep, Tbl1xr1, Itsn1, Man2a1, Anxa1, Zfp175, Bach2, Rnf213,
Slc25a46, Ptk2b, Zfp280d, Hipk2, Xpo1, Tax1bp1, Ncapg, Hnrnpa0, Cyb5b, Dock11, Acsl3, Ppp6c, Clmp, Ppp1cb, Nfkbie, Riok3, Atad2b, Zfp53, Ywhab, Stx6, Rigi, Bud13, Adrb2, Ubap2l, Mybl1,
Arih2, Smchd1, Usp34, Slc25a25, Socs2, Dynlt3, Yme1l1, Pros1, Vps13c, Zmat2, Ipo5, Eif5b, Vezt, Prdm4, Dcaf8, Tm9sf3, Tnks2, Tcf4, Tapbpl, Ptcd1, Mdh1, Thoc2, Vps18, Hipk1, Bhlhe40,
Gns, Wdr26, Trp53inp2, Entpd6, Ppp3cc, Nlgn3, Il21, Polr1d, Dhps, Zfp26, Ms4a6c, Slain2, Zmiz1, Ndrg1, Mef2a, Ubxn7, Scaf11, Fbxo33, Phlda1, Dhcr24, Arpc1b, Pals1, Ahctf1, Cnot10, Prkar2a,
Uba2, Cpeb2, Atp11a, Prmt1, Cflar, Ddx39a, Retreg1, Ahnak, Atf2, Mex3c, Kif4, Chst2, Acsl4, Notch2, Copb1, Ccng1, Uqcrc2, Glrx2, Taf1d, Rnf38, Bms1, Nisch, Dop1a, Zfp869, Stam2,
Alcam, Slmap, Bmp2k, Notch1, Mast3, Ythdf3, Riok1, Fam107b, Tnrc6c, Plagl2, Aspm, Ganab, Zfp758, Kif5b, Bbs9, Fnbp1l, Septin8, Stim2, Psat1, Thumpd1, 1700109H08Rik, Lamp2, Klf7, Atp9b, Srgn,
Zmynd19, Ttyh3, Sf3b1, Ap5m1, BC005537, Pde5a, Slc16a7, Hmgcr, Ms4a4c, Oxr1, Tbc1d15, Shprh, Wdr36, Uba1, Esrrg, Ank3, Ctsc, Abhd18, Ccdc6, Lonp1, Hmgxb3, Cdc73, Gria2, Esrra, Pigt,
Cysltr1, Clasp2, Adam10, Cep170b, Ntm, Zfp52, Mcm4, Hmmr, Orc6, Scaper, Smg6, Rac2, 2310061I04Rik, Top2b, Cnot7, Cdc23, Rsad2, Kntc1, Ddb1, Med8, Or5v1b, Slc23a2, Gapvd1, Dusp4, Amfr,
Bcas2, Parp9, Dpysl2, Suco, Sp4, Zbed6, Atxn7, Ldah, Igfbp4, Zfp958, Fem1b, Itch, Adnp, Tmed9, Dhx9, Mdm2, Zranb1, 1700066M21Rik, Hivep1, Fndc3b, Dlgap2, Fcho2, Dgcr8, Txnip, Adm,
P4ha1, Nckap1l, Gosr1, Mat2a, Mcoln1, Zfp961, Clint1, Npc2, Atp5f1b, Yod1, Zcchc2, Dynll2, Baz2a, Gm45871, Tnfaip3, Gm12258, Cpne1, Ksr1, Gtf2i, Plcl2, Ccny, Zyg11b, Lbr, Cadm1, Uhrf2,
Prpf38b, Degs1, Kdm4a, Rab1b, Cblb, Pik3cd, Snrpd1, Vps13d, Ulk3, Mkln1, Stk35, Phf3, Ssb, Spry1, Ppp1r8, Ip6k1, Atf7ip, Zcchc9, Grm5, Trim37, Resf1, Vta1, Fastkd2, Gm5141, Rc3h1,
Snap47, Mta2, Themis, Atp8b2, P2ry10, Zmat3, Por, Cnot6l, Ccna2, Phka2, Slc6a6, Ppip5k2, Rad51b, Dock10, Pkm, Tnrc6b, Spty2d1, Tnrc6a, Epc2, Fam91a1, Nup98, Rbm47, Firrm, Ppm1k, Ddx55,
Hnrnpul1, Nup37, A630089N07Rik, Cdk6, Cyth4, Tecpr2, Naglu, Fem1c, Coxfa4, Atxn1, Seh1l, Rufy3, Cct4, Map3k8, Nop56, Ankfy1
